Organism: Xenopus tropicalis
Source: Alliance of Genome Resources disease annotations
Evidence codes: IEA electronic annotation

Associated genes (1):
- oat (ornithine aminotransferase): implicated via orthology, IEA based on CAR2 (Sce), OAT (Hsa), Oat (Mmu)

Disease: gyrate atrophy
Progressive, autosomal recessive, diffuse atrophy of the choroid, pigment epithelium, and sensory retina that begins in childhood.
Identifier: DOID:1415
Synonyms: GACR; gyrate atrophy of choroid and retina; Gyrate Atrophy of Choroid and Retina with Pyridoxine-Responsive Ornithinemia; gyrate atrophy of the choroid and/or retina; Gyrate Atrophy of the Choroid and Retina; gyrate atrophy of the retina
Parent terms: is a choroid disease; is a Hereditary Eye Diseases
